Organism: Homo sapiens
Source: Enrichr library DepMap WG CRISPR Screens Broad CellLines 2019
Set type: genes whose CRISPR knockout reduces the fitness of a cancer cell line
Resource: https://depmap.org/

Genes (353):
DDX19B, PIK3CA, PNISR, PSMF1, QRICH1, CAPRIN1, NISCH, IDH3A, MED25, KDSR, DPY30, TADA1, STXBP3, NUP58, CYTH4, SOS1, ZNF696, GNPNAT1, LCE1E, TAF6L, MARCHF5, MED31, WRAP53, ZFR, MEAF6,
CPAP, TAF5L, PRP4K, SOX10, KIF20B, SEPHS1, PSAT1, LIN52, PPP2R2A, MED15, ATP1B3, ZNF24, WWTR1, THAP7, BRPF1, ADAT3, PARN, RBX1, ABHD17A, SREBF1, UBE2C, FBXW11, ARPC2, GPI, VPS72,
SLC39A10, PTDSS1, CIT, ARNT, TEF, ASS1, YJEFN3, PTMA, CREBBP, CNPY2, DNAJA1, PDCD6IP, XKR7, SPEF1, PSMD9, AIFM3, WHAMM, MAEA, SOX9, TBP, RIMBP3B, TSC1, RNF123, SCARF2, TUBA3C,
PPME1, SPTSSA, KRTAP9-4, MCRS1, KRT17, TEPSIN, DROSHA, EPC2, H2BC21, ZBTB7A, DDA1, ZFP36L1, STN1, JOSD1, NXT1, CCDC144NL, CBLN1, DIDO1, IRS2, TM2D3, TRNAU1AP, IMPA2, SUPT7L, RBM12, SMCR8,
UMPS, GFPT1, ACOT12, MGAT1, TRIT1, BTBD17, KPNA6, KCNC1, SLC16A5, CFAP97D1, KIF18B, HIC2, CDRT15P3, CERCAM, FAM219A, FOXRED2, C8orf33, KLHDC8A, FADD, H2BC3, SLC3A2, CHD1, STT3A, NMNAT1, CHRNG,
NSMCE4A, DDRGK1, GMEB2, PEDS1, ZNF506, USH1G, CCDC144A, SUPT20H, TBC1D28, COX6A1, UGCG, HNRNPA0, LZTR1, LCMT1, BRAT1, DDX39B, PGM3, KCNJ4, ITGB1, SREK1, NUP42, CD2BP2, GOLGA6L6, TUBB4B, SETD1B,
ABT1, MRM2, RAF1, API5, IGF1R, TMEM240, AKIRIN1, ZNF335, EHMT2, CASKIN2, MAP3K2, FLII, TUBD1, BAK1, VPS4B, TSC22D2, CDK4, ARHGEF7, TBL1XR1, SET, PFAS, PCNT, ZC3H10, EFR3A, NIPBL,
TIPRL, MTRNR2L1, RANBP1, DOCK5, OGFR, TAF12, WDR48, DGCR2, TM7SF2, CDC25B, ZNF133, RPL26L1, GPATCH8, GLRX3, VPS36, TFAP4, SAP130, CTAGE9, FBXO42, CHLSN, SLBP, GGT1, MEN1, RAB10, PRAMEF5,
ANKRD11, MED24, TM2D1, CHTOP, CAND1, BRD9, AHCYL1, GAB1, GANAB, RAC3, ASPSCR1, TYMS, SNAP29, EED, NAA40, EMC6, ELAVL1, GPHRA, FBXO7, ARF1, NUP50, PFDN4, UBE2J2, NAPRT, EXOC2,
ADNP, MED16, NGLY1, ZNF74, ID1, CTC1, UAP1, SMARCA5, GOLGA8N, TREML2, STX4, HNRNPD, CEP55, ZC3H13, CTBP2, FERMT1, MINDY2, MAFF, KCNG1, CYP4F11, H2AC18, MT2A, OR2A1, ADAR, TSC2,
RXRA, ELOVL1, CCDC137, KRAS, SLC7A1, SMARCA4, GPR137, H2BC18, LRRC15, ZNF622, MPPE1, PCNX3, KLF7, PDCL, SUPT3H, MAST3, SCPEP1, MYB, SNRPB2, DLG5, VCPIP1, EHMT1, BRAF, JUNB, PPARG,
STT3B, IPO5, EAF1, CCNC, WBP1L, MEX3A, PRPF39, MED23, E2F1, KLF5, KMT2A, FURIN, ANKRD54, KIF20A, CNTROB, LTB4R2, MBTD1, DNAJB6, AIP, SLC22A25, HNRNPCL1, DYNC1LI2, FDX1, ASH2L, INS,
DDI2, SHOC2, RHOF, GOLGA6L10, SYNGR1, SLC4A5, DNMT1, SLC35G6, CAMLG, RFFL, ACLY, TVP23C, NBPF15, ACTL7A, SLC38A12, OGDH, SRD5A3, VAC14, OTX1, STXBP1, PTP4A2, CALCB, CEP152, LMAN2, SUGP2,
LTBP3, MAPK1, TADA2B, ABCG1, UPF3A, CERS2, H4C15, GTF3C3, TM2D2, LSM10, PLAGL2, WBP4, NKX2-5, OST4, LIN54, FOSL1, CCDC6, MOK, ASPM, SLC4A7, CEBPB, UBIAD1, ATXN7L3, CYFIP1, GATA3,
PRAMEF17, SLC2A1, ARMC6

Gene set: Panc 02.03
